# PMC7900568 F1

Organism: Homo sapiens
Source: Enrichr library PFOCR Pathways 2023
Set type: genes read from a pathway figure of a published paper
Resource: https://pfocr.wikipathways.org/

Genes (9):
CGAS, IFNAR1, IFNAR2, IRF3, JAK1, STAT1, STAT2, TBK1, TYK2

Study: PMC7900568
